# PMC4636226-pone.0141171.s004.xls-Genes Down mRNA-Unnamed 5

Organism: Homo sapiens
Source: Enrichr library Rummagene signatures
Set type: gene sets mined from supplementary tables of open-access papers
Resource: https://rummagene.com/

Labelled down (565):
PTP4A1, TUT4, DENND4B, SNN, TMEM245, UVRAG, FBXO34, SRSF6, RNF145, KMT2E, HNRNPH1, SAMSN1, SMAD7, LRRC37A, MTERF4, ARFGAP1, ELF2, PPP4R3A, GCC2, CLK1, ATP2B1, MED13L, PRDM2, RAB11FIP4, YPEL5,
ABHD17B, TFIP11, ZFP36, MYO15B, MRM3, THAP7, NFRKB, SEC62, ALG13, RSRP1, JMJD6, NCOA3, PHF12, BCL3, ZBTB7A, PTCD3, OGT, POLR3E, P2RY10, HBA1, LRRC37A2, TRMT10C, TRMU, TGFBR2, CARMIL2,
ANKRD13D, CHD3, RBM39, CAMK4, THUMPD1, CLASRP, RNF25, UHRF2, IP6K1, B4GALT1, ZNF274, FASTKD5, CEMIP2, HAUS3, ZNF830, CKAP4, GMEB2, AFF4, ZSCAN18, LRRC8C, NFE2L2, GABARAPL3, NFKB1, PPARD, PAN3,
CIRSR, COQ8A, RNF125, ATOSA, RC3H2, ZC3H7A, PRRC2C, GPR18, IRS2, UPF1, MED30, DDX56, THRAP3, ABCF3, RFC1, ARHGEF18, NECAP1, PNN, SRSF7, RBBP6, EZR, CLK4, CLK3, ZFAND2A, WDR48,
ACIN1, CCDC59, FOXP1, STK4, ABCG1, SPEN, WHAMM, TIMM10B, FAM133B, SPTBN1, FAM193B, ZC3H12A, DBF4, CREM, SMCR8, SIRT1, TGIF2, ANKHD1-EIF4EBP3, NBEAL2, DENND6A, BCLAF1, PYROXD1, RBM38, TYW1B, MTFP1,
DDX24, CCNL1, KCNQ1, NR1D1, DUSP11, NDEL1, CDK16, ZEB1, RERE, RSRC2, MAFK, ZBTB10, SLC2A14, EIF1AD, TMEM63A, NR4A2, CD83, EIF5, FURIN, PTGER4, SGSH, DDX6, QRICH1, OTULINL, COG3,
LEPROTL1, PHC3, BAG3, NXF1, IRF2BP2, SETD5, ZNF395, DMTF1, CCR4, VAMP1, ZMIZ2, BRD1, NR3C1, MEPCE, PLK3, MAP2K7, AP1G1, REXO1, DUSP5, ARID4B, CLP1, IKZF5, FCHO1, PAFAH1B2, PIK3R5,
CTDSPL2, TNFRSF10B, MAML2, FOXK1, GET4, OSER1, ARIH1, RPS26, PRKCQ, SART3, PDP1, TMEM259, TLK2, S1PR1, GNAQ, DDIT3, HBP1, KDM6B, HIPK1, RGS1, RCL1, SF1, ISCA1, CNST, BCL9L,
PRPF38B, LIMK2, OGA, RRN3, HIF1A, CREBBP, RGCC, RBM5, APPL2, RNF6, TYW1, KANSL2, PGGHG, PFKFB3, EML4, MPHOSPH10, FAM177A1, PER1, PNPLA8, KDM3A, DPH1, TRAF1, PLCG1, AAK1, MBIP,
BACH2, ING3, RB1CC1, SBNO2, SPTY2D1, CCNL2, ATXN7, ZBTB17, CRY2, PRP4K, PIK3CA, TENT5C, FBXL3, FANCA, IREB2, FBXO3, PKD1, GOSR1, SGSM2, ARHGEF7, VIRMA, ANKHD1, KRR1, ZSCAN25, CSRNP1,
ADPRS, PARP6, MED6, HBD, FBXO11, R3HDM2, USF1, HDAC10, RPS26P11, WDR74, CDKN1A, SGTB, PPP6R3, DCTN4, JMJD1C, SLC25A36, ZNF800, ARID1B, CSGALNACT2, METRNL, SLA, IL11RA, CDKN1B, ZRANB1, LMBR1L,
FZR1, TIAM1, SNRK, SUN1, PPP1CB, SREBF1, TNFRSF10D, LTBP3, RAB8B, ZC3H12D, FOXJ3, YWHAG, ERCC5, RRN3P2, SP3, DDX17, PDE4B, RBM12, XAB2, SETD1B, WDR33, SERINC5, MIDN, BMAL1, FAM193A,
LRIG1, TCP11L2, NOL11, ZNF317, NRBF2, ANKRD12, DNAJB6, MED17, TBC1D15, CHD1, GPCPD1, MXI1, PGRMC2, DYRK1A, DPP8, CCNH, PPP1R16B, PPAN, YTHDF3, SRSF11, RAB30, PAG1, PCF11, CCNT2, SLC2A3,
FNBP4, ELF1, LRRC37B, RHOT2, ASXL1, SLC25A37, GPR132, SLC5A6, NAA16, TNFRSF25, NOL4L, TRMO, KBTBD2, ERCC3, DNAJB1, HECTD1, REV1, NOP58, SLC7A6, ZNF362, METTL16, FCER1A, AKAP8, GPR183, ATG4D,
PIP4P1, PPAN-P2RY11, RGS2, PSMD12, NLRP1, USP36, SBDS, RNMT, SFSWAP, DDX3X, SC5D, IFRD1, HSPA9, OSBP, KDM2A, BPTF, MIDEAS, TMEM131L, PPIG, ATXN1L, SIAH2, USP11, SDE2, RORA, TOR1AIP1,
SETD2, SRSF2, TUBGCP6, TGIF1, TRAPPC14, PASK, RAE1, ETF1, KLF11, HBA2, GCC1, FAM76B, PIK3CD, LUC7L, MAN2C1, KAT7, ATG16L1, CUL2, ITPKB, ASB8, SRRM1, YJU2, DHX36, RNF4, IL6ST,
EIF1B, IFNGR1, CRYBG1, USP3, NGDN, RNF19A, GADD45A, ZBED5, ARRDC2, NUMA1, SFPQ, JADE1, DHX38, NINJ1, CCAR1, SLC38A2, COG1, ABCA7, KLF16, NUP153, DNTTIP2, KDM3B, LRRC37A3, AAR2, DUS3L,
PDE4D, DCTN6, MAP4K4, MAP3K14, KAT6A, ASNSD1, BCL11B, DYNLT1, MTMR6, EIF2AK3, CCDC88C, FBXO33, ICOS, ZNF394, JUN, SELENOK, GSPT1, RAB21, SEC14L2, TNFRSF10C, TNRC18, CCR7, GADD45B, CEBPZ, FAM133A,
RELA, KLF3, CNTRL, HSPA13, PIK3IP1, SLC7A5, NR4A1, DHRS3, BCAS2, DGKA, ELOA, JOSD1, MEF2D, MSL2, PLEKHA2, GABARAPL1, MAPK8IP3, ZBTB18, CELF1, TNFRSF10A, MOAP1, RAPGEF6, BIRC3, TOE1, HBB,
GOLT1B, CDK17, BICRA, HIP1R, RAB5A, CCNT1, GTPBP4, CTC1, JUND, TPCN1, RBM25, TNIK, SECISBP2L, LUC7L3, FHIP2B, MIER1, DDX47, MGAT4A, MGAT5, SLC12A6, PIM3, SFI1, THRA, MAP3K1, SUPV3L1,
CNOT6L, NIPBL, CASK, CRNKL1, SIK1, BBX, TCERG1, SCAF8, FOSL2, KLHL24, CAMK2D, DIS3, PHF3, SDCBP, G3BP2, ELMO1, HIVEP1, COQ10B, WDR43, CDK12, TRIM13, MAPK1IP1L, AHCTF1, NLRC5, VPS37B,
ZNF276, SERINC1, CD5, ZNF3, SLC25A28, SMAD4, NUP54, TAMALIN, GTF2B, EIF1, YJU2B, CDR2, PLA2G6, PIK3R1, FASN, UBE2B, KDM6A, LYPD3, GIGYF2, CUL5, TP53BP2, SMNDC1, CSNK1D, SRRM2, CD28,
PELI1, CBX4, PILRB, CREBZF, ARID5A, DHX8, KHNYN, FRYL, ADNP2, SLC20A1, TIPARP, SESN3, RSF1, ATF7IP2, CHD2

Study: PMC4636226
